# antler

Organism: Drosophila melanogaster
Source: Alliance of Genome Resources curated wild-type expression

Thin, elongated, antler-shaped, bilaterally paired synaptic neuropil domain spanning from the inferior bridge to the inferior edge of the superior lateral protocerebrum. It runs through the space between the protocerebral bridge and the fan-shaped body, along the medial surface of the medial antennal lobe tract.

Genes expressed here (4):
- Dop1R1 (Dopamine 1-like receptor 1): (adult stage, in situ reporter) PMID:27760793
- Dh44 (Diuretic hormone 44): (adult stage, in situ reporter)
- zfh1 (Zn finger homeodomain 1): (adult stage, in situ reporter)
- Ir94e (Ionotropic receptor 94e): (adult stage, in situ reporter)

Identifier: FBbt:00045039
Synonyms: ATL
Parent terms: is a synaptic neuropil domain; part of inferior neuropils
